GO term: heparan sulfate proteoglycan catabolic process
Species: Xenopus laevis
Database: Gene Ontology annotations
Description: The chemical reactions and pathways resulting in the breakdown of heparan sulfate proteoglycans, which consist of a core protein linked to a heparan sulfate glycosaminoglycan. The heparan sulfate chain is composed of the repeating disaccharide unit beta-(1,4)-N-acetyl-D-glucosamine-alpha-(1,4)-hexuronic acid, the former being either sulfated or deacetylated on its amino group as well as sulfated on one of its hydroxyl groups, and the latter being a mixture of sulfated and nonsulfated D-glucuronic and L-iduronic acids.
Identifier: GO:0030200
Synonyms: heparan sulfate proteoglycan breakdown; heparan sulfate proteoglycan catabolism; heparan sulfate proteoglycan degradation; heparan sulphate proteoglycan catabolic process; heparan sulphate proteoglycan catabolism
Parent terms: is a proteoglycan catabolic process; is a heparan sulfate proteoglycan metabolic process
Aspect: biological process
Evidence codes: IEA electronic annotation

Genes annotated directly (2):
- gns.L (glucosamine (N-acetyl)-6-sulfatase L homeolog): acts upstream of or within, IEA
- gns.S (glucosamine (N-acetyl)-6-sulfatase S homeolog): acts upstream of or within, IEA
